Organism: Homo sapiens
Source: Enrichr library GO Cellular Component 2026
Set type: genes annotated to a Gene Ontology cellular component
Resource: http://www.geneontology.org/

Genes (9):
KANSL1, KANSL1L, KANSL2, KANSL3, KAT8, MCRS1, PHF20, PHF20L1, WDR5

Gene list: NSL Complex (GO:0044545)
